ewg (erect wing)
Drosophila melanogaster, TFLink, small- and large-scale evidence

Targets (82):
14-3-3epsilon, 14-3-3zeta, Alk, anne, aqz, asl, Bili, Boh2, Btk, cac, CaMKI, CaMKII, car, CG10934, CG11848-RA, CG12391, CG12698, CG14668, CG1607, CG16854, CG16956, CG16956-RA, CG31688, CG32085, CG32815,
CG3706, CG3955, CG4168, CG42784, CG4286, CG43850, CG5515, CG6184, CG7156, CG8301, CG9016, CG9919, chif, Cow, Cyt-b5, Dpit47, dpr4, dpr5, dpr7, dpr8, Drat, eIF2Bbeta, esn, Fem-1, Gpdh1,
gprs, Grip84, Hr51, Hs3st-A, IA-2, KaiR1D, Lon, Nep3, Oseg2, Pfrx, Pfrx-RA, ph-p, PIG-F, Pu, pum, Rab3, RabX4, REPTOR, RpS12, RpS3A, sff, Sfp26Ad, Sox14, Syt7, toy,
trv, Ugalt, Ugt303B2, unc-4, vap, Vsx2, zfh2
